primary ciliary dyskinesia 5
Homo sapiens, Alliance of Genome Resources disease annotations

A primary ciliary dyskinesia that is characterized by autosomal recessive inheritance with early onset of a progressive decline in lung function and has material basis in homozygous mutation in the HYDIN gene on chromosome 16q22.

Identifier: DOID:0110617
Synonyms: CILD5; HYDIN-RELATED DISORDER; HYDIN-RELATED DISORDERS; primary ciliary dyskinesia 5 without situs inversus
Parent terms: is a primary ciliary dyskinesia
Evidence codes: IAGP association of genotype and phenotype

Associated genes (1):
- HYDIN (HYDIN axonemal central pair apparatus protein): implicated, IAGP
